GO term: positive regulation of anterograde synaptic vesicle transport
Species: Caenorhabditis elegans
Database: Gene Ontology annotations
Description: Any process that activates or increases the frequency, rate or extent of anterograde synaptic vesicle transport.
Identifier: GO:1903744
Synonyms: up regulation of anterograde synaptic vesicle transport; up-regulation of anterograde synaptic vesicle transport; upregulation of anterograde synaptic vesicle transport
Parent terms: is a positive regulation of vesicle transport along microtubule; is a positive regulation of synaptic vesicle transport; is a regulation of anterograde synaptic vesicle transport
Regulates: positively regulates anterograde synaptic vesicle transport
Aspect: biological process
Evidence codes: IBA biological aspect of ancestor; IGI genetic interaction; IMP mutant phenotype

Genes annotated directly (2):
- sam-4 (BLOC-1-related complex subunit 5): involved in, IGI with unc-104 PMID:25329901; IMP PMID:25329901; IBA
- syd-2 (Liprin-alpha): involved in, IGI with unc-104 PMID:25329901; IMP PMID:25329901
